Organism: Homo sapiens
Source: Probes & Drugs

Targets (4):
- ABCG2 (ATP binding cassette subfamily G member 2 (JR blood group)): biochemical pActivity 4.57
- SLC22A12 (solute carrier family 22 member 12): cellular pActivity 6.62
- SLC22A6 (solute carrier family 22 member 6): cellular pActivity 4.49
- SLC2A9 (solute carrier family 2 member 9): cellular pActivity 5.03

Compound: KPH2f
